Phenotype: Glyoxalase deficiency
Species: Homo sapiens
Database: Human Phenotype Ontology gene annotations
Identifier: HP:0003258
Parent terms: is a Abnormal circulating enzyme concentration or activity

Genes with this phenotype in their diseases (2):
- GSS (glutathione synthetase): congenital nonspherocytic hemolytic anemia 6 (OMIM:231900)
- HAGH (hydroxyacylglutathione hydrolase): Glyoxalase II Deficiency (OMIM:614033)
